Organism: Canis lupus familiaris
Source: Gene Ontology annotations
Aspect: biological process
Evidence codes: IEA electronic annotation

Genes annotated directly (1):
- SUN2 (Sad1 and UNC84 domain containing 2): involved in, IEA

GO term: nuclear migration along microfilament
The directed movement of the nucleus along microfilaments within the cell, mediated by motor proteins.
Identifier: GO:0031022
Synonyms: nuclear migration, microfilament-mediated
Parent terms: is a nuclear migration; is a actin filament-based movement; is a actin filament-based transport
